# convergent extension involved in somitogenesis

Organism: Rattus norvegicus
Source: Gene Ontology annotations
Aspect: biological process
Evidence codes: ISO sequence orthology

The morphogenetic process in which a presomitic mesoderm narrows along the left-right axis and lengthens in the rostral-caudal axis contributing to somitogenesis.

Genes annotated directly (1):
- Sfrp1 (secreted frizzled-related protein 1): acts upstream of or within, ISO

Identifier: GO:0090246
Parent terms: is a convergent extension involved in gastrulation; is a convergent extension involved in axis elongation; part of axis elongation involved in somitogenesis
